Organism: Homo sapiens
Source: miEAA, miRTarBase mature

microRNAs (39):
- hsa-let-7a-5p
- hsa-let-7b-5p
- hsa-let-7c-5p
- hsa-let-7d-5p
- hsa-let-7e-5p
- hsa-let-7f-5p
- hsa-let-7g-5p
- hsa-let-7i-5p
- hsa-miR-1277-5p
- hsa-miR-1295b-3p
- hsa-miR-190a-3p
- hsa-miR-214-5p
- hsa-miR-24-3p
- hsa-miR-3186-3p
- hsa-miR-377-5p
- hsa-miR-383-3p
- hsa-miR-3927-3p
- hsa-miR-3939
- hsa-miR-4266
- hsa-miR-4284
- hsa-miR-4451
- hsa-miR-4458
- hsa-miR-4500
- hsa-miR-455-3p
- hsa-miR-4695-5p
- hsa-miR-4743-5p
- hsa-miR-4779
- hsa-miR-4789-3p
- hsa-miR-5011-5p
- hsa-miR-564
- hsa-miR-6086
- hsa-miR-6514-3p
- hsa-miR-6516-5p
- hsa-miR-6811-3p
- hsa-miR-6831-5p
- hsa-miR-6847-3p
- hsa-miR-7977
- hsa-miR-8485
- hsa-miR-98-5p

microRNA set: COL8A1
